# pseudouridine synthesis

Organism: Gallus gallus
Source: Gene Ontology annotations
Aspect: biological process
Evidence codes: IBA biological aspect of ancestor; IEA electronic annotation

The intramolecular conversion of uridine to pseudouridine within an RNA molecule.

Genes annotated directly (2):
- PUS7 (pseudouridine synthase 7): involved in, IEA; IBA
- PUS7L (pseudouridylate synthase 7 like): involved in, IEA; IBA

Genes annotated directly: involved in, IEA (15):
PUSL1 RPUSD4 PUS1 RPUSD2 PUS3 TRUB2 RPUSD3 GAR1 RPUSD1 NAF1 A0A8V0ZRA9 A0A8V0ZNS1 PUS10 DKC1 LOC418114

Further genes annotated to more specific terms (3):
- TSR3 (TSR3 ribosome maturation factor)
- A0A8V0Y1R2
- NHP2 (NHP2 ribonucleoprotein)

Identifier: GO:0001522
Synonyms: pseudouridylation
Parent terms: is a RNA modification
Child terms with annotated genes: rRNA pseudouridine synthesis (5); tRNA pseudouridine synthesis (10); snRNA pseudouridine synthesis (3); mRNA pseudouridine synthesis (11)
